Organism: Drosophila melanogaster
Source: FlyEnrichr library GO Biological Process 2018
Set type: genes annotated to a Gene Ontology biological process

Genes (140):
- 312
- Acf (ATP-dependent chromatin assembly factor large subunit)
- AGO1 (Argonaute-1)
- al (aristaless)
- alien (alien)
- aop (anterior open)
- arx (asterix)
- Asx (Additional sex combs)
- B-H1 (BarH1)
- bam (bag of marbles)
- bcd (bicoid)
- bgcn (benign gonial cell neoplasm)
- Bin1 (Bicoid interacting protein 1)
- bin3 (bicoid-interacting protein 3)
- bowl (brother of odd with entrails limited)
- brat (brain tumor)
- C15 (C15)
- CG12071 (uncharacterized protein)
- CG13287 (uncharacterized protein)
- CG13928 (uncharacterized protein)
- CG15262 (uncharacterized protein)
- CG1602 (uncharacterized protein)
- CG17328 (uncharacterized protein)
- CG17806 (uncharacterized protein)
- CG1894 (uncharacterized protein)
- CG6254 (uncharacterized protein)
- CG6843 (uncharacterized protein)
- CG8677 (uncharacterized protein)
- Chi (Chip)
- chm (chameau)
- CoRest (CoRest)
- crol (crooked legs)
- cry (cryptochrome)
- CtBP (C-terminal Binding Protein)
- CTCF (CTCF)
- cup (cup)
- d4 (d4)
- dl (dorsal)
- dpn (deadpan)
- drm (drumstick)
- e(y)3 (enhancer of yellow 3)
- ebi (ebi)
- EcR (Ecdysone receptor)
- edl (ETS-domain lacking)
- eIF4E6 (eukaryotic translation initiation factor 4E6)
- Eip78C (Ecdysone-induced protein 78C)
- Elba2 (Early boundary activity 2)
- en (engrailed)
- enok (enoki mushroom)
- erm (earmuff)
- esg (escargot)
- Fer3 (48 related 3)
- Fmr1 (Fragile X messenger ribonucleoprotein 1)
- foxo (forkhead box, sub-group O)
- fs(1)K10 (female sterile (1) K10)
- gcl (germ cell-less)
- gnu (giant nuclei)
- gro (groucho)
- Gug (Grunge)
- hb (hunchback)
- Hmx (H6-like-homeobox)
- hry (hairy)
- Hsf (Heat shock factor)
- Ino80 (INO80 complex subunit)
- insv (insensitive)
- Iswi (Imitation SWI)
- Kdm4A (Lysine demethylase 4A)
- Kdm4B (Lysine demethylase 4B)
- kni (knirps)
- Kr (Kruppel)
- Lim1 (LIM homeobox 1)
- lolal (lola like)
- mael (maelstrom)
- MBD-like (Methyl-CpG binding domain protein-like)
- MESR4 (Misexpression suppressor of ras 4)
- Mi-2 (Mi-2)
- mof (males absent on the first)
- mRpL13 (mitochondrial ribosomal protein L13)
- msi (musashi)
- NC2alpha (Negative Cofactor 2alpha)
- NC2beta (Negative Cofactor 2beta)
- Nf-YC (Nuclear factor Y-box C)
- Not10 (CCR4-NOT transcription complex subunit 10)
- Not11 (CCR4-NOT transcription complex subunit 11)
- odd (odd skipped)
- Optix (optix)
- orb2 (orb2)
- Ote (Otefin)
- ovo (ovo)
- Paip2 (polyA-binding protein interacting protein 2)
- pan (pangolin)
- Pask (PAS kinase)
- Pc (Polycomb)
- per (period)
- pgc (polar granule component)
- pho (pleiohomeotic)
- plu (plutonium)
- pnr (pannier)
- Pop2 (Pop2)
- Pos (Poseidon)
- pum (pumilio)
- Rbf (Retinoblastoma-family protein)
- Rbfox1 (RNA-binding Fox protein 1)
- Rcd-1 (Required for cell differentiation 1)
- Rga (Regena)
- rhea (rhea)
- rn (rotund)
- RpL13A (Ribosomal protein L13A)
- run (runt)
- salm (spalt major)
- Scm (Sex comb on midleg)
- sd (scalloped)
- Sin3A (Sin3A)
- smg (smaug)
- Smr (Smrter)
- sna (snail)
- so (sine oculis)
- sob (sister of odd and bowl)
- Sox102F (Sox102F)
- Sox15 (Sox box protein 15)
- spn-E (spindle E)
- stwl (stonewall)
- Su(H) (Suppressor of Hairless)
- su(sable) (suppressor of sable)
- Su(var)205 (Suppressor of variegation 205)
- sug (sugarbabe)
- SuUR (Suppressor of Under-Replication)
- Sxl (Sex lethal)
- tey (teyrha-meyrha)
- Tgi (Tondu-domain-containing Growth Inhibitor)
- tin (tinman)
- Tip60 (Tat interactive protein 60kDa)
- tra (transformer)
- Trl (Trithorax-like)
- tth (toothrin)
- ttk (tramtrack)
- tut (tumorous testis)
- twin (twin)
- usp (ultraspiracle)
- zld (zelda)

Gene list: negative regulation of cellular macromolecule biosynthetic process (GO:2000113)
